# Pluripotent stem cell

Organism: Homo sapiens
Source: miEAA, Published cell specific mature

microRNAs (106):
hsa-miR-296-3p hsa-miR-3168 hsa-miR-515-5p hsa-miR-1304-3p hsa-miR-135a-5p hsa-miR-448 hsa-miR-1272 hsa-miR-302c-3p hsa-miR-527 hsa-miR-371a-5p hsa-miR-3939 hsa-miR-4745-5p hsa-miR-518f-3p hsa-miR-105-5p hsa-miR-518b hsa-miR-1469 hsa-miR-1303 hsa-miR-372-3p hsa-miR-526a-5p hsa-miR-517a-3p hsa-miR-92b-3p hsa-miR-1179 hsa-miR-519c-3p hsa-miR-28-3p hsa-miR-520b-3p
hsa-miR-526b-5p hsa-miR-1298-5p hsa-miR-592 hsa-miR-518e-3p hsa-miR-937-3p hsa-miR-520f-3p hsa-miR-525-5p hsa-miR-4482-3p hsa-miR-1911-5p hsa-miR-203b-3p hsa-miR-4485-5p hsa-miR-4677-3p hsa-miR-3938 hsa-miR-1265 hsa-miR-516b-5p hsa-miR-7706 hsa-miR-598-3p hsa-miR-367-3p hsa-miR-3678-3p hsa-miR-20b-5p hsa-miR-520e-3p hsa-miR-1323 hsa-miR-522-3p hsa-miR-7974 hsa-miR-422a
hsa-miR-18b-3p hsa-miR-1912-3p hsa-miR-3943 hsa-miR-520g-3p hsa-miR-4728-3p hsa-miR-520d-5p hsa-miR-4793-3p hsa-miR-517c-3p hsa-miR-520a-3p hsa-miR-517b-3p hsa-miR-1264 hsa-miR-362-5p hsa-miR-93-5p hsa-miR-421 hsa-miR-3691-5p hsa-miR-4746-5p hsa-miR-4787-3p hsa-miR-4786-5p hsa-miR-302e hsa-miR-5011-3p hsa-miR-6783-3p hsa-miR-519d-3p hsa-miR-520c-3p hsa-miR-7977 hsa-miR-25-3p
hsa-miR-512-3p hsa-miR-498-5p hsa-miR-2113 hsa-miR-548f-3p hsa-miR-486-5p hsa-miR-518a-3p hsa-miR-489-3p hsa-miR-523-3p hsa-miR-1322 hsa-miR-373-3p hsa-miR-524-3p hsa-miR-676-3p hsa-miR-106a-5p hsa-miR-302a-5p hsa-miR-20a-5p hsa-miR-1243 hsa-miR-302b-3p hsa-miR-6761-5p hsa-miR-1276 hsa-miR-670-3p hsa-miR-302d-3p hsa-miR-187-3p hsa-miR-1973 hsa-miR-767-5p hsa-miR-518c-3p
hsa-miR-1270 hsa-miR-129-5p hsa-miR-3115 hsa-miR-1283 hsa-miR-519b-3p hsa-miR-519e-5p
